G66676MI
Homo sapiens, Harmonizome dataset GlyGen Glycosylated Proteins

Link: https://glygen.org/glycan/G66676MI
Set type: glycan
Association: protein-ligand (chemical) associations curated from protein association studies
Measurement: association by literature curation

Genes (18):
- C3 (complement C3)
- IGHA1 (immunoglobulin heavy constant alpha 1)
- PIGR (polymeric immunoglobulin receptor)
- IGHM (immunoglobulin heavy constant mu)
- LTF (lactotransferrin)
- CSN1S1 (casein alpha s1)
- CD36 (CD36 molecule (CD36 blood group))
- IGHD (immunoglobulin heavy constant delta)
- IDUA (alpha-L-iduronidase)
- ATRN (attractin)
- LGALS3BP (galectin 3 binding protein)
- SULF2 (sulfatase 2)
- IGHE (immunoglobulin heavy constant epsilon)
- ENTPD3 (ectonucleoside triphosphate diphosphohydrolase 3)
- ITIH4 (inter-alpha-trypsin inhibitor heavy chain 4)
- CD14 (CD14 molecule)
- TNC (tenascin C)
- ACE2 (angiotensin converting enzyme 2)
